Transcription factor: TFAP2C (transcription factor AP-2 gamma) (part 10 of 11)
Species: Homo sapiens
Database: UniBind robust binding sites
Method: ChIP-seq peaks with a well-placed motif match, within 1000 bases of a transcription start site; from most of the collection's experiments

Genes with a site, most supported first, continued:
ENSG00000288543, PIGK, ENSG00000289212, DNAJB4, AC103591.3, LOC101927434, ENSG00000242598, LINC01361, ENSG00000240520, AC104169.1, LOC105378831, GBP6, AL391497.1, LPCAT2BP, ENSG00000223896, ENSG00000232857, ENSG00000226952, COL11A1, ENSG00000251484, PSMA5, AL355310.3, GNAT2, AL450468.2, AL355990.2, CHIAP1,
CIMAP3, AL390195.1, ADORA3, KCND3-IT1, KCND3-AS1, LINC02884, ENSG00000271810, LINC01356, RPS2P14, BCAS2, SIKE1, RN7SL420P, RNA5SP55, TBX15, GAPDHP58, NBPF8, RNVU1-19, AC253572.2, LINC02798, SRGAP2-AS1, AL592494.1, ENSG00000290735, ENSG00000233586, AC246785.3, NBPF15,
LINC01145, ITGA10, LIX1L-AS1, RBM8A, ENSG00000280778, ENSG00000289565, ENSG00000283342, AC239803.1, PDZK1P1, RNU1-129P, LINC02804, ENSG00000274020, ENSG00000280649, ENSG00000285062, ENSG00000286185, NOTCH2NLC, MTMR11, ENSG00000285554, RNU2-17P, MRPS21, ECM1, UBE2D3P3, RNU6-1309P, TIPE2, AL589765.4,
AL589986.1, CRNN, LCE2A, LCE1F, LCE1E, LCE1C, SPRR1A, LORICRIN, PGLYRP3, S100A7, ILF2, NPR1, ENSG00000231827, CFAP141, LOC124904806, UBE2Q1-AS1, AL592078.1, MIR4258, LENEP, DCST2, EFNA3, SCAMP3, POU5F1P4, AL353807.2, ENSG00000287839,
ENSG00000246203, MIR6738, SLC25A44, ENSG00000288835, HAPLN2, ENSG00000272068, AL590666.4, LINC02772, ENSG00000286073, ENSG00000236957, LOC105371458, ENSG00000226520, IFI16, AIM2, CRP, LOC101928264, ENSG00000290105, SLAMF9, DCAF8, DCAF8-DT, CD244, ITLN1, ITLN2, ARHGAP30, TOMM40L,
NR1I3, ENSG00000289106, HSPA7, RPS23P9, FCRLA, C1orf226, UQCRBP2, ENSG00000230739, RGS4, RGS5, ENSG00000225487, RXRG, LRRC52, ENSG00000203307, LINC01363, AL359962.1, Z99943.1, ENSG00000250762, ADCY10, RPL34P1, TBX19, DPT, LOC101928596, CCDC181, SELL,
NTMT2, HMGB1P11, MYOC, LOC100422549, FASLG, TNFSF18, RPL26P11, ENSG00000237249, ENSG00000260990, BRINP2, ENSG00000120341, RNA5SP69, ENSG00000234041, COX5BP8, TOR1AIP2, MR1, AL390856.1, ENSG00000271269, ENSG00000226570, LAMC2, AL354953.1, APOBEC4, ENSG00000238061, LOC124904471, ENSG00000271187,
AL138778.1, ENSG00000227240, ZBTB41, ENSG00000290127, ENSG00000227747, ENSG00000229747, ENSG00000229220, GPR25, AC092800.1, RNU6-501P, ENSG00000235121, MIR6739, PTPN7, PTPRVP, LOC100420423, ENSG00000235449, MGAT4EP, ENSG00000214796, ENSG00000234761, ENSG00000290909, ENSG00000237379, AC096675.1, TMEM81, GYG2P2, KLHDC8A,
LEMD1-DT, ENSG00000236942, PM20D1, SLC26A9, AL713965.1, RHEX, AC244034.2, ENSG00000271680, CR1, ENSG00000234219, ENSG00000226843, CAMK1G, G0S2, ST13P19, ENSG00000288738, AC096637.1, AL606468.1, ENSG00000226036, RPS5P4, AL592402.1, LINC00538, PROX1-AS1, PROX1, AL606537.1, LOC124904778,
ENSG00000236292, USH2A, LYPLAL1, LYPLAL1-DT, RNA5SP76, EPRS1, HDAC1P2, LINC01352, AL445423.1, AL360013.3, LOC105372937, HHIPL2, FAM177B, ENSG00000188460, SEPTIN7P13, ENSG00000291068, ENSG00000221406, ENSG00000286719, MIR6741, YBX1P9, ENSG00000236636, AL627308.3, RNA5SP77, RNA5SP19, RNA5S17,
LOC100421842, ENSG00000282111, RNU6-180P, MIR1182, ENSG00000229595, TRIM67-AS1, ENSG00000223982, LOC105373170, AL353052.2, RAC1P7, AL161640.2, AL160408.4, LINC02971, ENSG00000258082, ENSG00000230026, ENSG00000227236, ENSG00000235371, HEATR1, MTCO1P38, LINC01139, AL359551.1, LOC105373223, CHRM3-AS2, AL359764.3, KMO,
RN7SKP12, AL590483.1, ENSG00000223353, CHCHD4P5, RNU6-1283P, RPL7AP82, AL591848.3, RPL35AP6, ENSG00000227953, ENSG00000228982, ZNF124, LOC100131465, ENSG00000235818, NLRP3, OR2W5P, ENSG00000196242, OR2G2, OR6R1P, OR11L1, ENSG00000276520, TUBB8, IL9RP2, ENSG00000233021, DIP2C-AS2, LARP4B-DT,
LINC00200, ENSG00000234556, ENSG00000278419, KLF6, ENSG00000288755, AC025822.2, LINC00705, MANCR, AL355303.2, ENSG00000291045, ENSG00000280450, RN7SL445P, ENSG00000232807, IL2RA, LINC00707, ENSG00000230121, ENSG00000271251, ENSG00000236420, LINC02676, ENSG00000280086, ENSG00000234175, MIR1265, C1QL3, RSU1, LOC105376435,
VIM-AS1, RN7SKP241, LINC02652, LYZL1, MIR604, ENSG00000237936, MIR7162, AL590068.1, ENSG00000237797, ENSG00000228816, LINC00838, RPL23P11, ENSG00000215184, ENSG00000283000, MIR4683, ENSG00000287528, NAMPTP1, ENSG00000224920, ENSG00000224761, ENSG00000290887, LOC441666, LINC00839, LINC02623, RNU6ATAC11P, ENSG00000223910,
ENSG00000226808, AL139237.1, LINC02659, TMEM72, CEP164P1, ENSG00000228702, SYT15, LOC105378289, ENSG00000290874, BMS1P1, ANXA8, ENSG00000270369, SYT15B, FRMPD2, HMGB1P50, C10orf53, ASAH2B, AL589794.2, MBL2, ENSG00000227121, RNA5SP318, ZWINT, LOC124902546, AC016396.2, AC026391.1,
ENSG00000122872, ENSG00000233643, ENSG00000224301, LOC124902439, LOC105378333, RN7SL394P, ENSG00000236375, DDX21, LOC101928994, ENSG00000235645, LOC124902444, LINC02622, MIR7152, DNAJB12, AC091769.2, MRPS16, ENSG00000227540, SYNPO2L-AS1, C10orf55, ENSG00000213731, AC063962.1, AC018511.2, ENSG00000279814, ENSG00000224948, GNAI2P2,
AC012560.1, ENSG00000224886, LINC00857, AC069540.2, RGR, SNCG, NUTM2D, AL138767.3, RNLS, ENSG00000289952, ENSG00000235150, IFIT2, LOC124902477, IFIT3, HECTD2-AS1, AL157396.1, SORBS1, RNU6-1274P, SLIT1-AS1, PGAM1, HOGA1, ENSG00000249967, ENSG00000236818, ENSG00000232230, MIR3158-1,
MIR3158-2, NPM3, ELOVL3, PITX3, PSD, ENSG00000213061, AS3MT, PDCD11, NEURL1-AS1, ENSG00000289972, COL17A1, ENSG00000228261, SORCS3, SORCS3-AS1, AL353740.1, AL158212.5, RPS15AP30, TDRD1, ENSG00000279796, ENSG00000228169, TRUB1, PNLIPRP1, ENSG00000258114, LINC02944, LINC01153,
AC063960.1, DMBT1, ENSG00000214807, LINC00601, PPIAP32, ENSG00000289039, ENSG00000289633, UTF1, SYCE1, AL731769.2, NLRP6, IFITM5, ENSG00000255533, ENSG00000251661, LMNTD2-AS1, IRF7, SCT, ENSG00000198788, MOB2, KRTAP5-5, PRADX, ENSG00000230080, MIR4298, MIR7847, C11orf21,
AC124057.1, ENSG00000276105, ENSG00000276494, KCNQ1DN, SLC67A1-AS, MRGPRG, MRGPRE, RNU7-50P, OR52K1, OR51E1, HBE1, TRIM22, OR52L1, OR52W1, DNHD1, SNORA3A, SCUBE2, ENSG00000289976, GALNT18-AS1, AC013549.3, CALCB, INSC, LINC02751, SOX6, ENSG00000290957,
KCNJ11, ENSG00000255035, SAA3P, ENSG00000212789, ENSG00000256464, NAV2-AS3, NELL1, LOC100131557, MUC15, FIBIN, AC090791.1, AL353699.1, ENSG00000285283, LOC124902847, ENSG00000273908, ENSG00000276530, ENSG00000277119, ENSG00000213713, LINC00294, LINC02721, AC009656.1, ENSG00000254562, RPL18P8, AC021723.2, LRRC4C,
ENSG00000255109, MIR129-2, AC103855.3, ENSG00000255519, LOC105376654, F2, RNU5E-10P, KF459542.1, ENSG00000254780, TRIM51CP, ENSG00000288434, ENSG00000288177, PHKG1P3, PANK3P1, OR5M3, ENSG00000284732, PRG2, RN7SKP259, RNA5SP341, MIR130A, LOC107984365, OR9Q1, VN2R9P, LOC100420122, CNTF,
ENSG00000289621, LOC100422398, ENSG00000288788, OR5A2, RN7SKP192, MS4A15, CCDC86-AS1, ENSG00000257052, ENSG00000254424, SCGB1D1, SCGB2A1, ENSG00000254454, AP003064.1, AP003064.2, EEF1G, POLR2G, RN7SL259P, PTTG1P2, LOC124902684, ENSG00000271100, RN7SL596P, DNAJC4, AP001453.2, CCDC88B, LINC02723,
NRXN2-AS1, NAALADL1, POLA2, ENSG00000285816, AP000944.6, MASCRNA, KCNK7, RN7SL309P, CTSW, AP006287.3, ENSG00000254855, TMEM151A, B4GAT1, ENSG00000250105, ENSG00000213409, ENSG00000227834, ENSG00000254883, AP003096.1, MRGPRD, AP003071.3, ENSG00000287725, ENSG00000255606, MIR548K, SHANK2-AS3, MIR3664,
ENSG00000248903, NUMA1-AS1, FOLR2, ENSG00000228286, AP003785.1, ARHGEF17-AS1, ENSG00000255786, ENSG00000256148, AP003717.1, UCP3, MIR4696, CHRDL2, AP003031.1, PPP1R1AP1, WNT11, EMSY, AP003680.1, ENSG00000227376, THRSP, NDUFC2, NDUFC2-KCTD14, ENSG00000288853, AP003086.1, ENSG00000288393, ENSG00000279295,
COX6A1P4, LOC100289518, ENSG00000279836, LOC101929104, TYR, ENSG00000254916, ENSG00000290774, DEUP1, SCARNA9, ENSG00000275146, ENSG00000280167, LOC107984377, CNTN5, CFAP300, MMP7, MMP8, MMP1, MMP13, DDI1, CASP4, CARD18, ASS1P13, C11orf65, ENSG00000287245, AP003973.2,
ENSG00000288097, HOATZ, IL18, AP003100.2, NCAM1-AS2, AP002840.1, TMPRSS5, HTR3A, ENSG00000257087, LNC-RHL1, TAGLN, LOC105369515, DSCAML1, ENSG00000254992, MIR6716, NHERF4, NECTIN1-AS1, LOC124902771, AP001360.3, LINC02744, POU2F3-AS1, TRPC6P5, ENSG00000271022, MIR125B1, OR10G7,
VWA5A, OR8X1P, OR8B8, ENSG00000229386, ENSG00000290695, PANX3, SPA17, SIAE, ESAM, LOC403312, ENSG00000260209, AP000842.1, AP000821.1, RPUSD4, SIRAL1, KIRREL3, LINC01395, LOC105369576, MIR4697, AP001775.2, AP001999.2, LINC02714, ENSG00000256540, AC004765.1, ENSG00000271500,
RPS4XP14, AC005342.2, LINC00940, AC005293.1, ENSG00000256902, ENSG00000234589, AC005912.2, ENSG00000236908, ENSG00000250770, DYRK4, AC005845.1, RN7SL391P, ENSG00000256913, ENSG00000269968, ING4, AC125494.1, LAG3, RN7SL380P, MIR141, C1S, RBP5, ENSG00000235868, HSPD1P12, ENSG00000256171, ENSG00000288954,
AICDA, AC092490.2, A2ML1, A2M, LINC02367, AC009533.3, AC009533.4, GOT2P3, CLEC1B, OLR1, DDX55P1, RNU6-545P, LOC101929053, RPL23AP66, AC008115.4, MIR614, RPS26P46, GRIN2B, H4C16, MGST1, LMO3, PLCZ1, PDE3A, SLCO1C1, ENSG00000256615,
RPS27P22, AC022367.1, AC019209.1, ENSG00000256640, AC087257.1, LINC02387, LOC100422622, ENSG00000233381, ENSG00000256372, LINC02963, ENSG00000274293, AC079460.2, AC009248.2, MIR4698, ENSG00000257906, AC121338.2, ENSG00000197376, SNORA2A, AC011603.3, PRPH, C1QL4, ENSG00000257570, RACGAP1, ENSG00000257531, ENSG00000271596,
HIGD1C, RNU6-87P, RNU6-574P, SMIM41, ENSG00000257989, KRT89P, KRT75, KRT5, KRT74, KRT73, KRT1, AC055716.3, KRT79, ENSG00000257389, MIR6757, ENSG00000285692, LINC03233, ENSG00000274817, ENSG00000277129, HOXC-AS2, HOXC8, AC012531.1, CMARR, ENSG00000257477, AC068789.1,
GLYCAM1, ENSG00000179899, OR10AE3P, AC034102.8, RBMS2, MYO1A, AC025165.5, ENSG00000257953, GIHCG, RPS6P22, AC108721.2, AC087883.2, LOC100419700, RNU6ATAC42P, LOC105369187, RPSAP52, HMGA2-AS1, ENSG00000256083, AC073530.1, LINC02420, LINC02408, ENSG00000256917, ENSG00000257818, LOC124900332, GLIPR1L1,
AC121761.2, YWHAQP7, AC027288.1, ENSG00000257956, PTPRQ, AC090679.2, LOC102724680, LRRIQ1, TSPAN19, ENSG00000289384, DCN, LINC02404, PLEKHG7, AC012464.2, LOC105369911, AC012464.3, SNRPF, SNRPF-DT, ENSG00000283422, ENSG00000257920, LOC124902995, AC069437.1, SPIC, SYCP3, RPL9P24,
ENSG00000258288, ENSG00000283052, ENSG00000257415, ENSG00000258111, ENSG00000257611, AC079385.3, AC007695.1, RNA5SP371, AC007540.1, DAO, MYO1H, AC084876.1, ENSG00000279925, CCDC63, ENSG00000244060, OAS2, ENSG00000258159, MIR7106, LINC01234, RN7SKP216, AC012157.3, ENSG00000257683, AC125603.3, HSPB8-AS1, LINC00934,
CCDC60, MSI1, ENSG00000239881, ENSG00000289401, AC069234.1, ENSG00000231313, HNF1A-AS1, AC069209.1, ANAPC5, MIR7107, AC026333.3, HCAR2, MIR4304, GTF2H3, EIF2B1, ENSG00000255965, ENSG00000279121, ENSG00000280444, LOC124903045, ENSG00000279462, LINC02372, LOC105370061, AC117373.1, ENSG00000280196, ENSG00000279993,
LINC01257, AC092850.2, AC117500.3, ENSG00000255933, AC131009.3, SNORA49, ENSG00000279640, ENSG00000279480, AC148477.10, ENSG00000279704, AC079031.2, LOC107984132, ST6GALNAC4P1, GJB2, RNU4-9P, ENSG00000275689, ENSG00000232187, SPATA13-AS1, ENSG00000285806, AMER2, RN7SL741P, GPR12, ENSG00000236258, ENSG00000289302, ENSG00000213411,
ENSG00000232489, ENSG00000289617, ENSG00000234535, AL139383.1, AL161891.1, RNU6-71P, GAPDHP34, ENSG00000228825, ENSG00000232378, EXOSC8, TRPC4, ENSG00000287477, STOML3, XTBD1P3, ENSG00000229473, MIR3168, LOC105370174, KARS1P1, CHCHD2P11, ENSG00000276569, LOC105370185, ENSG00000237876, LRRC63, AL139801.1, ENSG00000205105,
ENSG00000230243, AL359880.1, AL157817.1, SERPINE3, RPS4XP16, OLFM4, ENSG00000271652, AL159156.1, DIAPH3-AS1, TARDBPP2, PCDH20, LINC00395, ENSG00000285764, LOC102723968, AL353660.1, ENSG00000224933, AC000403.1, LINC01038, ENSG00000281721, SLITRK1, AL445647.1, DCT, SOX21, BRD7P5, ENSG00000226977,
MBNL2, AL161896.1, RN7SKP9, ENSG00000234168, ZIC2, ENSG00000234445, POGLUT2, AL137246.2, AL163541.1, ENSG00000229520, SPACA7, F10, ATP4B, GRK1, ENSG00000260910, ENSG00000232487, OR11G2, CCNB1IP1, KLHL33, ENSG00000259162, ENSG00000291038, ENSG00000259144, SLC39A2, SNORD9, RN7SL650P,
TRAV14DV4, TRAV18, TRAV22, TRAV24, TRD-AS1, TRDJ1, TRDD3, TRAJ33, TRAJ32, TRAJ29, TRAJ26, TRAJ25, TRAJ4, TRAJ3, DAD1, OR6J1, LOC100421646, RBM23, ENSG00000237054, PRMT5, PRMT5-DT, PSMB5, BCL2L2-PABPN1, CMTM5, MIR208A,
NGDN, JPH4, FITM1, AL136295.2, ENSG00000258657, ENSG00000257976, LINC02293, RNU11-5P, RNU6-1234P, RPL12P5, NUBPL, ENSG00000257155, AL352984.1, ENSG00000279423, ENSG00000258493, INSM2, AL133304.3, MBIP, AL132857.1, ENSG00000257520, NKX2-8, MIR4503, ENSG00000270713, ENSG00000258591, ENSG00000258636,
ENSG00000289436, ENSG00000258536, AL450442.1, ENSG00000258828, ENSG00000258998, AL049870.3, AL121809.2, FKBP3, FANCM, LINC02303, ENSG00000270359, RPL18P1, AL139099.1, RN7SKP193, RN7SL452P, ENSG00000288855, ENSG00000258711, AL358334.4, LINC00640, AL079307.2, GNG2, ENSG00000258503, ENSG00000258993, MIR5580, ENSG00000259318,
RPL21P6, AL355773.1, TMEM260, ENSG00000258776, ENSG00000258692, PRKCH-AS1, LINC03033, LINC01303, ENSG00000288928, RPL31P5, HSPA2-AS1, GPX2, LOC100420096, ENSG00000214759, RPL21P7, ENSG00000259078, ENSG00000258477, RNU6-921P, ENSG00000242293, ENSG00000274397, AC004817.2, SIPA1L1-AS1, SNORD56B, RN7SL683P, LOC124903342,
ENSG00000259109, ENSG00000252839, ENSG00000258376, AC005280.1, VRTN, ENSG00000177776, ENSG00000258425, ENSG00000222604, MLH3, ENSG00000289844, BATF, ENSG00000242951, ENSG00000242488, ENSG00000258876, ENSG00000258566, LRRC74A, ENSG00000243225, RN7SL356P, ENSG00000258668, NRXN3-AS2, RPL17P3, SNORA79, LINC01467, ENSG00000258718, ENSG00000259035,
ENSG00000258538, CAP2P1, TTC7B-AS1, AL139193.1, LINC02833, AL122023.1, SERPINA9, SERPINA12, SCARNA13, ENSG00000271358, BDKRB1, ENSG00000259059, AL158800.1, LINC02325, LOC105370650, LOC105370654, AL110504.1, MIR151B, MIR342, AL157871.6, ENSG00000258581, ENSG00000258620, AL132711.1, MIR493, MIR300,
MIR376A1, MIR377, AL355836.3, AL049836.2, ENSG00000258404, AL118558.4, RPL23AP11, ENSG00000288610, ENSG00000289917, TDRD9, BX927359.1, AL583810.2, AL512356.4, ENSG00000280244, MIR6765, RPS20P33, MIR8071-1, IGHJ2, IGHJ1, IGHJ1P, IGHD7-27, IGHJ2P, IGHJ4, IGHJ3, IGHD1-26,
IGHV1-24, IGHV5-78, MIR5195, ENSG00000276141, ENSG00000290399, ENSG00000283273, ENSG00000274099, MAGEL2, ENSG00000214265, SNURF, AC124312.2, ENSG00000224078, RNA5SP390, MIR4715, ATP10A-DT, LINC02346, AC100836.1, ENSG00000286884, LINC02248, ENSG00000248334, GOLGA8M, ENSG00000232431, PDCD6IPP2, ENSG00000271616, AC174469.1,
AC107980.1, ENSG00000259300, ENSG00000215296, ACTG1P15, TUBAP11, LOC105370764, ENSG00000261635, TPST2P1, AC078909.1, AC078909.2, LINC02345, ENSG00000259380, ENSG00000259389, AC020658.5, PHGR1, RPUSD2, C15orf62, ENSG00000259521, PLA2G4F, SERINC4, HYPK, MFAP1, TRIM69, SLC28A2-AS1, AC051619.11,
ENSG00000259433, ENSG00000259342, AC068722.2, AC012405.1, LOC124900354, ENSG00000259572, AC092078.1, ENSG00000259467, MIR4716, DTWD1, FAM227B, HDC, AC073964.1, CYP19A1, ENSG00000270378, ENSG00000259678, RNU6-90P, ENSG00000289025, RPS13P8, WDR72, ENSG00000280362, AC018926.1, DNAAF4, DNAAF4-CCPG1, ENSG00000261072,
LINC01413, RNU6-844P, AC084781.1, LOC100289091, ENSG00000259750, AC012404.2, LOC101928850, ENSG00000291227, CA12, ENSG00000259459, AC013553.4, RPL9P25, LETM1P1, CALML4, LOC105370873, ENSG00000273851, AC021818.1, MIR629, AC009434.1, SALRNA2, ENSG00000259532, AC009269.3, RPL17P39, AC064799.2, ENSG00000259650,
AC022188.1, ENSG00000260469, ENSG00000287543, ISLR2, MIR6881, EDC3, LMAN1L, ENSG00000261779, ENSG00000260104, ENSG00000260892, RN7SL278P, ENSG00000259652, LOC101929457, LINGO1-AS1, LINGO1-AS2, ENSG00000280359, LINGO1-AS3, ADAMTS7P3, ACSBG1, ENSG00000290426, ENSG00000261303, LOC646938, ENSG00000289561, ARNT2-AS3, ENSG00000259461,
IL16, AC023034.1, AC026956.2, ENSG00000259707, ENSG00000228141, ENSG00000259404, ENSG00000259609, ENSG00000291062, ENSG00000291212, ENSG00000259375, AC021739.5, AGBL1, ENSG00000259734, LOC105370954, LOC102724452, MIR7-2, MIR3529, ENSG00000260123, RLBP1, ENSG00000279708, MESP2, MIR3174, RN7SL736P, ENSG00000260661, AC091544.4,
AC091544.5, ENSG00000289017, ENSG00000258971, ENSG00000258627, ENSG00000258476, AC107976.1, ENSG00000280048, AC012409.1, ENSG00000259257, ENSG00000259430, AC015712.4, ENSG00000272639, ENSG00000259755, AC019254.2, LOC124903567, WASH3P, Z69720.1, HBAP1, AL022341.2, RHBDL1, HAGHL, AC009041.4, AC009041.3, SSTR5-AS1, ENSG00000260702,
AC120498.8, ENSG00000260403, AC120498.6, AC120498.2, AL031714.1, ENSG00000260051, PTX4, AL031705.1, ENSG00000280062, ENSG00000261732, AL031710.2, MAPK8IP3-AS1, MIR3177, HS3ST6, RPL3L, MIR940, MIR6767, AC106820.3, MIR6768, LOC100128770, MIR6126, ENSG00000278942, AC006111.1, TRIDDENT, SRL,
TFAP4, AC012676.3, C16orf96, SMIM22, AC020663.2, C16orf89, ENSG00000285567, ENSG00000278975, ENSG00000283584, AC005774.2, ENSG00000279357, ENSG00000260350, AC007218.1, LOC105371079, AC133065.1, AC007220.1, GSPT1, ENSG00000259899, ERCC4, PKD1P6, AC126763.1, MIR3180-4, AC009152.3, AC099518.6, ENSG00000280265,
IQCK-AS1, ENSG00000274730, ACSM3, AC009019.2, ENSG00000260905, LOC107984851, ENSG00000280400, AC099482.2, ERN2, ENSG00000279202, LINC01567, LCMT1, LCMT1-AS1, C16orf82, AC092725.1, ENSG00000261045, TPRKBP2, IL27, ENSG00000285020, ENSG00000261419, CD19, AC009093.2, SPN, ZG16, ENSG00000279789,
SLX1A, BOLA2B, SLX1A-SULT1A3, ENSG00000278887, SGF29P2, ENSG00000290693, ITGAL, RNU7-61P, ENSG00000261332, ENSG00000261680, MIR762, ENSG00000280160, TRIM72, ITGAX, AC074050.2, ENSG00000261800, C2orf69P4, ENSG00000290413, RARRES2P10, AGGF1P6, LINC02167, RNA5SP411, RNA5SP412, RNA5SP415, RNA5SP419,
ENSG00000259983, RNA5SP425, AC026470.2, ENSG00000243609, NCOA5LP, ADCY7, LINC02168, AC025810.1, HNRNPA1L3, ENSG00000261190, AC009039.1, LOC107984901, AC018553.1, AC109462.2, RPL31P56, AC007336.2, ENSG00000260765, CES1, ENSG00000261439, AC009102.4, AC009102.1, AC092140.1, MT1H, CETP, ENSG00000279803,
DRC7, PRSS54, ENSG00000260186, ENSG00000259864, AC009055.2, BEAN1-AS1, CMTM1, AC010542.5, ENSG00000289353, CDH16, ENSG00000280416, ENSG00000265690, EXOC3L1, MIR328, SLC9A5, LCAT, ENSG00000289618, ENSG00000262962, DPEP2NB, AC020978.5, ESRP2, AC020978.1, CYB5B, VAC14-AS1, ENSG00000279123,
DHODH, ENSG00000289937, AC009087.1, ENSG00000279757, ENSG00000261227, LOHAN2, CLEC18B, LOC107984827, AC099508.2, ENSG00000280152, AC009054.2, CHST5, AC010528.1, CNTNAP4, ENSG00000279129, LINC01227, RNU6-1191P, AC009148.1, ENSG00000288554, ENSG00000260932, TAF1C, CIBAR2, LINC00311, MIR5093, AC018695.6,
RNU1-103P, FOXF1, AC009154.2, LINC02181, LOC101928708, AC010536.2, AC134312.3, ZFPM1-AS1, AC138028.3, LINC02138, CDH15, AC010538.1, ENSG00000267048, GAS8-AS1, DOC2B, RPH3AL-AS1, NXN, MIR22, RTN4RL1-AS1, ENSG00000263050, ENSG00000262810, ENSG00000279040, ENSG00000272911, MIR6776, AC087292.1,
ENSG00000263219, RPS12P29, AC091153.4, ZMYND15, CXCL16, ENSG00000230201, BTF3P14, LOC105371509, AIPL1, SLC16A11, TMEM95, ENSG00000262880, SPEM2, TMEM102, SLC35G6, CD68, ENSG00000275011, ENSG00000271002, CCDC42, LOC101928266, DHRS7C, RCVRN, AC005323.1, TMEM238L, RNU6-1065P,
LINC02093, MIR548H3, ENSG00000279660, RPL9P2, ZNF29P, RN7SL442P, TRPV2, LINC02090, ENSG00000260328, LOC644909, ENSG00000273948, ENSG00000279428, TRIM16L, EPN2-AS1, RPS2P46, ENSG00000230607, ENSG00000235323, ENSG00000266673, ENSG00000274748, ENSG00000264970, TBC1D3P5, AC069366.2, ENSG00000263368, NOS2P1, LOC124900402,
LOC124900393, ENSG00000266190, VTN, AC002094.4, ENSG00000279532, SUPT6H, SDF2, SNORD4A, SNORD4B, SNORD42A, AC010761.1, ENSG00000264031, GOSR1, LOC101927093, ADAP2, ENSG00000265798, EVI2A, MIR4725, MIR365B, AC005899.3, AC005899.5, AC005899.7, AC005899.8, TMEM132E-DT, Vault,
GAS2L2, MIR4727, SPMAP1, RPL19, ENSG00000214546, ZPBP2, GSDMB, CSF3, SNORD124, ENSG00000287644, ENSG00000266208, ENSG00000264655, LOC105371773, KRT20, KRTAP3-1, KRT36, HSD17B1P1, ENSG00000279602, RNU6-470P, MEOX1, ENSG00000267166, AC007993.2, PPY, TMEM101, AC126544.2,
ENSG00000264589, MAPT-IT1, ENSG00000261575, ENSG00000291018, AC068234.3, ENSG00000289599, AC004477.3, SKAP1-AS2, ENSG00000240995, RPL21P124, MIR6165, ENSG00000204584, AC002401.4, AC002401.1, AC015909.3, SGCA, ENSG00000249406, AC015909.4, ENSG00000279792, EME1, LOC101927253, AC005921.2, AC091062.1, AC005920.4, ENSG00000263252,
ENSG00000263096, AC007638.1, ENSG00000261882, AC007114.2, ENSG00000280028, RNU7-134P, AC015813.4, ENSG00000286788, HSF5, SMG8, MIR4729, NDUFB8P2, ENSG00000274378, WFDC21P, RN7SL448P, NACA2, MARCHF10-AS1, AC005821.2, AC005828.5, ENSG00000264813, RNU6-288P, EEF1DP7, ENSG00000279369, PSMC5, FTSJ3,
AC127029.2, ENSG00000266707, RN7SL735P, RPL36AP48, AC007448.3, AC007448.5, ENSG00000279880, LINC01497, AC007423.1, AC032019.1, AC032019.2, AC125421.2, TTYH2, MGC16275, AC100786.2, CD300LB, CD300LD-AS1, CD300LD, CD300LF, NHERF1, ENSG00000266036, MIR3615, GRIN2C, TRIM80P, AC022211.1,
ENSG00000228007, GALR2, QRICH2, LINC00868, AC016168.1, AC111182.1, ENSG00000279572, LINC01987, LINC01993, AC022966.2, ENSG00000280248, AC115099.1, ENSG00000278200, ENSG00000289140, AC145207.6, CD7, TEX19, ENSG00000279066, ENSG00000279744, ENSG00000266445, LINC01925, AP001178.3, ENSG00000266575, AP000894.3, LOC124904380,
ENSG00000266397, GAPLINC, AP001021.2, LINC01387, LOC124904242, AP005899.1, AP005432.2, RNA5SP449, AC006238.1, AP001180.2, AP005137.2, ENSG00000267533, ADGRA3P1, AP001029.1, AP005482.2, ENSG00000267570, ENSG00000267656, AP005131.4, ENSG00000279962, MIR320C1, LINC02958, ENSG00000266181, AC110603.1, ENSG00000264193, PCAT18,
ENSG00000271238, DSC1, SLC25A52, TRAPPC8, AC009831.1, ASXL3, ENSG00000267642, AC011815.2, ENSG00000267797, MIR187, MIR3929, LOC105372066, ENSG00000279678, ENSG00000266988, ENSG00000267097, AC021517.2, SLC14A1, RPS21P6, ENSG00000279366, MIR4743, DYM-AS1, SNORD58A, AC091044.1, ENSG00000267591, AC012433.2,
MRO, ENSG00000267717, SS18L2P2, ENSG00000280098, POLI, ENSG00000277324, LINC01416, AC009271.1, LINC-ROR, LOC105372143, AC105105.3, AC105105.1, ENSG00000266946, AC010776.3, ENSG00000267742, HMGN1P31, ENSG00000266920, ENSG00000289724, CD226, LINC01910, ENSG00000288828, LOC100421257, CBLN2, C18orf63, AC103808.2,
CCND3P2, AC107892.1, AC091027.1, AC021594.1, AC114341.2, AC005379.1, WDR18, AC004528.2, AC005330.1, AC027307.3, MEX3D, RN7SL477P, ONECUT3, ENSG00000279653, LMNB2, AC006538.1, AC005944.1, GNA11, GNA15-DT, AC004637.1, AC005954.2, ENSG00000289254, CREB3L3, AC011498.6, LRG1,
ENSG00000267385, ENSG00000267408, DPP9-AS1, MIR7-3HG, MIR7-3, AC005523.2, ZNRF4, ENSG00000267157, FUT5, MIR3940, TNFSF9, ENSG00000269680, AC008878.4, XAB2, PET100, ENSG00000268400, TGFBR3L, MIR4999, OR7G2, RDH8, SNORD105, SNORD105B, ENSG00000267303, AC011461.1, ILF3,
ILF3-DT, ENSG00000279807, AC011472.4, ZNF440, ZNF700, ENSG00000267179, ENSG00000286098, LOC100289333, ZNF791, ZNF490, RPL10P16, ENSG00000267417, ENSG00000279044, AC005546.1, AC011446.3, EEF1DP1, OR7A11P, OR1I1, AC004257.1, CYP4F8, AC093072.1, CYP4F12, ENSG00000267594, ENSG00000288618, POLRMTP2,
FAM32A, KLF2-DT, AC008764.5, AC008764.2, AC008737.1, AC020913.2, AC010463.2, PLVAP, AC010319.4, AC010618.2, ENSG00000279300, MIR3189, AC005197.1, ZNF90, ENSG00000267220, ENSG00000268620, ZNF626, ENSG00000269110, ZNF714, LINC00664, AC123912.1, LINC01785, ENSG00000270475, ENSG00000269471, ENSG00000268100,
AC007786.4, AC008798.3, ENSG00000267662, ENSG00000267714, AC008738.5, ENSG00000266953, AC020910.2, AC020907.4, LOC124904701, FFAR1, ENSG00000288731, ENSG00000289246, ZBTB32, KIRREL2, RN7SL402P, ENSG00000267113, ENSG00000267360, AC022148.1, ZNF571-AS1, ENSG00000267748, AC067969.2, LGALS7, LGALS7B, SYCN, LGALS16,
AC008537.4, ENSG00000237118, CYP2T3P, AC011462.2, CEACAM5, DMRTC2, LYPD4, ERFL, ENSG00000288671, MIR8077, CXCL17, RNU4-60P, CEACAM1, PSG6, CD177, L34079.3, ENSG00000268361, IRGC, ZNF230, ZNF230-DT, ZNF224, ZNF112, ENSG00000267173, ZNF285, ENSG00000267188,
ZNF229, CEACAM22P, CEACAM16, ENSG00000252200, ENSG00000236807, LOC124900431, CBLC, CKM, AC074212.1, PGLYRP1, IGFL2, PNMA8B, GNG8, AC008635.1, AC073548.2, TPRX2, SULT2A1, PLA2G4C-AS1, PLA2G4C, CARD8, CARD8-AS1, SPACA4, NTN5, MAMSTR, AC026803.1,
AC026803.2, SAXO3, ENSG00000283251, KCNA7, ENSG00000268157, KASH5, LOC101928295, MIR150, PRRG2, NOSIP, AP2A1, ENSG00000269352, LRRC4B, C19orf81, CLEC11A, LOC105372441, KLK2, KLKP1, ENSG00000269495, KLK9, ENSG00000269741, SIGLEC6, ENSG00000243680, AC011468.3, ZNF836,
ENSG00000267827, AC010320.1, ZNF610, ZNF534, ZNF578, AC010332.3, AC010328.1, ZNF415, RNU6-698P, ENSG00000270347, LILRB3, LAIR1, AC245884.9, AC245884.10, ENSG00000275012, NLRP2, NLRP7, RDH13, ENSG00000267706, RPL28, C19orf85, ENSG00000279063, SSC5D, RN7SKP109, ENSG00000279959,
ENSG00000242411, ZNF471, ENSG00000268723, ZNF543, ZNF17, ZNF749, ZNF549, ZNF550, ZNF551, ENSG00000269026, ZNF587, RPS15AP36, ENSG00000279611, ENSG00000268049, ENSG00000268543, CHMP2A, ENSG00000233684, TPO, ENSG00000225234, AC010907.2, ALLC, ENSG00000289300, LINC00487, ENSG00000235665, ENSG00000236790,
AC092617.1, LOC105373411, RNU4-73P, NOL10, RN7SL832P, MIR4429, CDK8P1, AC012456.2, LOC105373436, LOC100506474, LRATD1, AC010745.3, RAD51AP2, MSGN1, RPS16P2, SLC7A15P, LOC100507562, AC012506.3, ENSG00000234946, LINC01381, CIB4, ENSG00000145835, AC013472.2, DNAJC5G, MPV17,
MIR4263, RN7SL516P, ENSG00000278908, AC009301.1, LINC00486, ENSG00000119812, VIT, LINC03063, PIRAT1, ENSG00000232518, RN7SL96P, LINC01914, ENSG00000226972, ENSG00000276229, ENSG00000277809, ENSG00000276670, ENSG00000232696, AC093732.1, BCYRN1, MSH2-OT1, U6, CIMIP6, ENSG00000237887, ENSG00000231334, LINC01800
